Organism: Gallus gallus
Source: Gene Ontology annotations
Aspect: biological process
Evidence codes: IEA electronic annotation

Genes annotated directly (1):
- SLC22A4 (solute carrier family 22 member 4): involved in, IEA

Further genes annotated to more specific terms (1):
- SLC18A3 (solute carrier family 18 member A3)

GO term: acetate ester transport
The directed movement of an acetate ester into, out of or within a cell, or between cells, by means of some agent such as a transporter or pore.
Identifier: GO:1901374
Parent terms: is a transport
Child terms with annotated genes: acetylcholine transport (1)
